# TBX3 (T-box transcription factor 3)

Organism: Homo sapiens
Source: ChEA3 tissue library, lung
Content: genes co-expressed with the factor in samples of this tissue

Co-expressed genes (300):
TBX5 TBX2 C14orf132 ADGRA2 ARHGEF40 MXRA8 TCF21 ARMCX2 DDR2 PDZRN3 NPR2 HS6ST1 TMEM47 EMILIN1 PCDHGC3 PIP4K2B NES LRCH2 MRC2 ARHGEF17 CNRIP1 EFS FZD1 PCDHGB7 PARVA
FBLN5 ZCCHC24 MAGED4B FBXL7 SCARF2 KANK2 CTTNBP2 PCDH18 GPSM1 BACE1 ADAMTS7 PDGFRA FOXF2 FERMT2 EFEMP2 LTBP1 PCOLCE PRICKLE2 LAMA4 NDN GNB1 ZFTA EHD2 TEAD2 ADD1
TNFRSF19 FBN1 SEMA6D FAM171A1 CLIC4 ADCY6 DCHS1 CLMP ADAMTS2 TCAF1 DACT1 NID1 CAVIN1 ZBTB47 HOXB3 CTIF RBFOX2 COL16A1 CNN3 DCTN1 TSHZ3 MRAS LAMB2 NYNRIN SH3RF3
CHN1 COL6A2 ARHGEF25 FAM162B FZD7 CSPG4 NFIX WLS DKK3 MMP2 CSDC2 SYDE1 FKBP9 EPB41L2 DZIP1 COL6A3 TMX3 GPRASP2 DIP2C TRAM2 SGCB MAP4 DENND2A GRK5 PKD2
DYNC1LI2 PARD3B PTK7 TUBA1A RPL7AP28 SEPTIN11 STARD13 RAB23 EDNRA MYLK PLCG1 P3H3 WNT5A NR2F1 ARMCX1 STXBP6 TRAK2 FSTL1 ZMIZ1 PLPP3 TSPAN9 ANXA6 LDB1 SNAI2 CORO2B
CCDC50 SSTR1 SLC2A10 COL13A1 AMOTL1 TCEAL7 RASL12 EVA1B LRFN5 FIBIN RHBDF1 TRIM3 SLC12A4 PTPN21 KAZN SERPINH1 TUB COL4A2 SH3PXD2A LOXL1 PRKG1 SGCG DSEL KIRREL1 SASH1
TMEM35A NDST1 SLC35E2B PHLDB1 TAOK2 HIC1 TEK GPR176 TIMP2 LPAR1 PALM2AKAP2 COL5A3 MMP14 NID2 HGF ADAMTS1 TCF12 PLEKHG5 PDE5A LRP1 TPM4 ACAP3 FXYD6 MAP1A RUNX1T1
TMEM200C FARP1 SGCD HLX ROR2 HOXB4 ANO4 CSRP1 LRRC17 RECK LZTS2 EML1 TIMP3 COL12A1 TEAD1 C6orf89 EOGT ATP8B2 PCDHB5 FOXL1 C21orf140 PCDHGA7 SALL1 CALD1 SLC39A13
CD248 KLHL29 C5orf24 PTPRG RP11-434C1.4 ZC3H7B ZHX3 NEO1 CADM1 CPED1 GAS6 ZFYVE9 SPARC MARVELD1 HCFC2 TWSG1 MYH10 CCDC8 SALL2 FAM114A1 B3GNT9 PAFAH1B1 SLC22A17 GPR161 AC240274.1
B3GALT2 ITGA5 NTF3 SIK2 COL6A1 PAMR1 TBX4 TMTC1 EVC SKI EDNRB VAT1L SHC3 HEG1 FAM168A PXDN LHFPL6 MYO1B COL4A1 CDK14 TEAD3 FAP GLI2 BMPR2 TAGLN
RGMB TBC1D2B LAMP1 FOXF1 KIDINS220 OSR1 MFGE8 ZBTB4 PDGFRB LAMB1 COL1A2 OLFML3 DMRT2 KCTD3 ATP2B4 TNS2 PLPPR4 PCDHGB3 ARAP3 ZMYND11 WNT5B SCN7A PCDHGB4 ADAMTS5 FGFR1
SEPTIN8 FN1 PCDHB4 LL0XNC01-240C2.1 CNTNAP1 SCARB2 DRP2 SEPTIN10 SEPTIN2 ANTXR1 PCDHGA9 DLC1 CLEC14A DLG4 PRSS12 LAPTM4A MMP16 APP GJC2 C1orf115 LDB2 VSTM5 SVEP1 F10 NTM
